Relations of Homo sapiens CYP2B6 in MSigDB transcription factor motif sets, through Pathway Commons

CYP2B6 has its expression controlled by ETS2; RXRB.